Pathway: Dopamine Activation of Neurological Reward System
Species: Rattus norvegicus
Database: PathWhiz, Enrichment Map gene sets
Identifier: PW000440
Note: members projected from human orthologs

Genes (3):
- Adcy2 (adenylate cyclase 2)
- Drd1 (dopamine receptor D1)
- Prkacb (protein kinase cAMP-activated catalytic subunit beta)
